# NR3C2 (nuclear receptor subfamily 3 group C member 2)

Organism: Homo sapiens
Source: ChEA3 tissue library, osteoblast
Content: genes co-expressed with the factor in samples of this tissue

Co-expressed genes (300):
SMCO3, CTD-2049O17.1, RP11-210L7.1, AC063979.1, ALG1L14P, APOOP4, ARF4P4, ASH2LP1, B4GALNT2P1, BNIP3P23, CCNHP1, CFTRP1, MRPS35P2, MTCYBP11, NDUFS5P2, OR13C5, OR2L6P, OR2V1, OR5H7P, RBM48P1, RP11-265D20.1, RP11-325O24.1, RP11-342A23.1, RP11-440D17.2, RP11-585K6.2,
RP11-856M7.7, FBXL16, CFL1P7, CTD-2309H9.4, GSTA11P, QTRT1P1, RP11-790I12.4, TRBV24OR9-2, OOSP1, AC018512.1, IL36B, CLEC19A, TFEC, TRBV30, DCDC2C, C3orf85, SPANXN3, CUBNP2, SPRR2A, IL36RN, RP13-977E11.1, MEMO1P4, RP11-529A4.4, PGAM1P1, HTR2C,
MORC1, RP11-383B24.3, SOX17, RP11-84O12.3, HSPD1P14, GUCA1C, RP11-407A16.1, AC009518.3, PNLIPRP3, OR9I2P, CNOT4P1, RP11-419M24.4, RP11-261B23.1, OOSP2, MTHFD2P3, AC009237.17, AC009238.7, KCTD4, CYLC1, MTATP6P31, OR4C15, RP11-131O15.2, CEACAMP7, VDAC1P10, DIRC1,
SLC45A2, VIPR1, CXCL9, LRRN3, TRIM51HP, KCNA3, RAP1GAP, MTND4P5, IL36A, RP11-299H22.3, RP1-253B10.1, CYP11B2, GPR27, RP11-747H12.1, NAP1L2, KIF1A, MTCO3P24, SERPINA9, SUPT20HL2, CTD-2320J21.1, ODAPH, THEM7P, AKR1C5P, CYB561A3, KRTAP2-4,
EEF1A1P31, ADAMDEC1, AC010731.4, RP11-241F15.9, CEACAMP10, EPGN, COL6A6, RPL17P12, RP11-521D12.4, OR4A16, IMMP1LP2, DDX39BP2, RP11-93L14.1, SOD1P3, RP11-151H2.1, SERPINA12, ZNF175, FTH1P6, SERPINB2, STOX2, HCN4, ENTHD1, P2RY10, AC073135.7, SEPTIN14P13,
SEPTIN14P3, SEPT14P9, CTD-2028E8.1, SOD1P2, RP11-109G23.1, ANKRD34B, PTPRR, RP11-126O22.5, RP11-178H8.3, MUC7, CDHR1, AC023347.2, PTPRB, ATP8A2, GIPC2, RALA, AC073387.2, FRG2MP, TM4SF19, MPZL3, LRTM1, HAO1, HDAC9, SIGLEC18P, RP11-93O17.2,
GRIA4, SIGLEC6, RP3-455H14.1, MINAR2, DBX1, HSF2BP, CDH19, PRNP, PCDHA13, IL1RAPL1, OR13G1, OPRK1, CD36, PPM1N, KCTD8, HMGN1P14, ZPR1P1, DNAH5, CCRL2, EPHX4, CDH10, PCLO, SCG2, HMGB3P8, RSL24D1P9,
SCIN, SLC6A1, ELAVL3, SC5D, DIRC3, MTHFD2P1, SLCO2B1, RPS3AP46, LCP1, TMEM178B, OSTM1, PLCB4, OR5BA1P, CHST5, LONRF2, RP11-72M10.4, PNPLA3, ADGRB1, SNX18P3, CYLD, NPM1P49, SLC11A2, RXFP3, FGF8, PIGV,
CAMK2B, ADAMTS18, MOSPD1, NXNP1, RP5-828K20.1, SIGLEC9, HGD, CD24P4, SLC25A3P1, KRTAP2-3, ASAH1, LIPH, SLC17A6, HS3ST2, TTC29, GPRC5C, CEACAMP11, FOLR3, GRM3, ABC7-42418200C9.1, AC008686.1, GCM1, GNPTAB, RP11-113I24.1, GNAT3,
PPP2R2C, ATP6V0E1, RRAGD, CYB5R1, NIFKP4, RP11-350G24.2, FFAR2, UBTFL6, PALM2AKAP2, NT5C1B, ADAM21, VSTM2B, FOXB1, DUSP26, MSI1, AC003958.1, KRT41P, FCGR1BP, ATP6V1H, NANOGP7, PADI1, ADCY5, LACTB, ACVR1C, RP11-336N8.4,
DPP6, RPS6P21, H3C4, UBTFL9, SELENOT, MFSD11, PGAM1P4, PLA2G15, RP11-43P5.1, GPR35, PCDHB8, CH507-42P11.2, LILRB1, RP11-364B14.3, ABCB10P4, SCUBE1, RP11-564P9.1, RP11-59E19.3, LIMK2, BP-21264C1.1, RGS3, LRIF1, KLF2P3, NOVA1, SYT3,
FCGR1A, RPL35AP19, RP1-136J15.1, LONRF3, KLHL1, RFLNA, MOAP1, ITGA2, HNF1B, AC139712.2, HKDC1, RPGRIP1, KLLN, NTMT2, HAS3, PPFIA3, IFNK, FAM174B, AC083855.5, ANKS1B, RP11-173E2.1, AC004386.4, AC073055.2, PIK3IP1, SLC25A48
